Organism: Sus scrofa
Source: Gene Ontology annotations
Aspect: biological process
Evidence codes: IEA electronic annotation

Genes annotated directly (1):
- ABCD1 (ATP binding cassette subfamily D member 1): involved in, IEA

GO term: very long-chain fatty-acyl-CoA catabolic process
The chemical reactions and pathways resulting in the breakdown of very long-chain fatty-acyl-CoAs, any derivative of coenzyme A in which the sulfhydryl group is in a thioester linkage with a very long-chain fatty-acyl group. A very long-chain fatty acid has an aliphatic tail containing more than 22 carbons.
Identifier: GO:0036113
Synonyms: very long-chain fatty-acyl-CoA breakdown; very long-chain fatty-acyl-CoA catabolism; very long-chain fatty-acyl-CoA degradation
Parent terms: is a very long-chain fatty-acyl-CoA metabolic process; is a fatty-acyl-CoA catabolic process
